Gene set: TG(22:2(13Z,16Z)/24:1(15Z)/20:4(8Z,11Z,14Z,17Z))
Species: Homo sapiens
Database: Harmonizome dataset HMDB Metabolites of Enzymes
Link: http://www.hmdb.ca/metabolites/HMDB54486
Set type: metabolite
Association: protein-metabolite associations by manual literature curation
Measurement: association by literature curation

Genes (34):
LIPC, MTTP, LIPG, CEL, MOGAT3, SLC27A1, CES1, CPT1A, LIPE, APOA5, DGAT1, PNPLA3, APOB, P4HB, APOA4, CETP, LIPF, PLB1, LPL, PNLIPRP2, MGLL, CPT2, APOC3, MOGAT2, CD36,
PNLIPRP1, LIPA, APOE, PNLIP, CPT1B, DGAT2, APOA1, MOGAT1, PNPLA4
